Foxn4 (forkhead box N4)
Mus musculus, RegNetwork

Targets (1):
- Nr4a2 (nuclear receptor subfamily 4, group A, member 2)
